Transcription factor: CC2D1A (coiled-coil and C2 domain containing 1A)
Species: Homo sapiens
Database: ChEA3 tissue library, endocrine glands
Content: genes co-expressed with the factor in samples of this tissue

Co-expressed genes (300):
BAG6, TBC1D17, SLC13A1, GAREM2, ATP13A2, KLHDC4, RPL7P44, B4GALNT3, LYNX1, PTMS, CCDC120, SEPTIN5, FBXW4, CCDC92, PTPN23, S100A11, GRIK5, TLE5, SERINC2, ARSA, OCIAD2, SLC44A2, PDE4A, PRR36, PACS1,
MAPRE3, VAMP8, ZMYND15, CA11, ERP29, SH3GLB2, BSPRY, CADM4, LMTK3, RTKN, ATN1, COG4, SLCO3A1, TSC22D4, CIAO3, ARF3, FBXO2, PDGFB, CBLC, HCG4P3, EPN3, ACTN4, PRSS22, FTH1P5, N4BP3,
LMTK1, EPN1, CLIC6, VMO1, TNIP1, TRIM47, CLSTN3, BAHD1, B4GALNT4, FOXL2, MLLT6, NPM2, TNFRSF18, MIR1199, CTD-2575K13.6, POLRMT, TEAD3, LLNLF-176F2.1, RP11-34P13.16, LAMTOR1, SLC4A2, DMTN, MINK1, CHD3, ACTR1B,
VAMP2, KIF13B, ZNF971P, CTD-2561J22.1, RP11-344N17.12, RP11-126O22.1, LRRC61, GAMT, KCNH3, RP11-478C6.1, SPINT1, DDRGK1, RAB11FIP3, RP11-366M4.15, DENND1C, PPP1R12C, MXI1, RLN1, ANP32A, STX2, CCL22, YBX1P6, AC002075.4, ATP6V0CP3, PNPLA6,
NCKIPSD, SPTBN4, TAC4, SLC25A23, RAB17, ARHGEF37, TLE2, SLC6A11, ESPN, SV2A, HNRNPA1P42, GPR137, FLT3LG, EZR, PALM3, RP11-430H12.2, SPAG7, WBP2, HID1, VDR, CCDC40, ZNF513, SLC25A18, GADD45GIP1, SYCP2L,
SYK, EML1, FBXO4, TNK1, LLGL2, TMEM11, CRB3, PMVK, LA16C-3G11.7, ZUP1, MRPL12, RP11-1223D19.5, TCEAL4, SCAMP5, ARTN, GATA3, RP11-297L17.6, TNFRSF14, ZNF664, EFNB3, RADX, IL4R, PVALB, DISP3, TNFSF10,
MSX2, SLC9A1, ZRSR2, SOCS2, GAD1, TBC1D1, RAB15, OTUD1, CLTB, BEGAIN, GREM2, DOK1, IPMK, PITHD1, SLC7A8, NUCB1, MAP7, AC139143.2, RP11-599B13.6, SMKR1, CHGA, LRP10, PCGF2, DCTN1, ADGRB1,
FBLN1, EEIG1, CCDC197, LIPC, DDR1, FLOT1, CXCL16, PRKCG, ZBED10P, SLC25A26, PITPNM1, ZFPM1, KRTCAP3, SLC4A3, RP11-175B9.2, PRR18, PAX1, RD3, ESRRG, SNX17, ANO8, NBEAL2, PITPNM2, ZNF865, MCRIP1,
PRLR, PODXL2, FAH, ZYX, BCAS4, NUDCD3, SOWAHB, KCNJ16, CISD1, HSFX1, MAFB, SORBS3, CASTOR3P, TMEM221, ERMN, YWHAH, LGI2, ALOX12B, EIF2AK1, KIF1C, ATP1B1, DHRS7, SLC12A4, ATP13A1, PHC1P1,
CHDH, AGAP3, PRRG2, ACE, DSC2, RAB11FIP5, CSNK1G2, CASR, MT-ND5, SHC2, GPR162, TEAD2, CD9, ITGB6, PDLIM1, NFE2L2, ZMIZ2, CCDC9, HSD17B14, HMGA1P8, DSG2, CELP, POPDC2, SLC9A2, ACTBP2,
PRR14, MYO5A, TMEM74B, PICK1, ITPK1, TDRKH, MILR1, PCSK1N, GLTPD2, EPB41L3, RP11-887P2.3, CGN, PRCC, BP-2171C21.4, ABCG4, LOC102723475, MICAL1, TAPBP, FILIP1L, PTN, KLHDC7B, TMC1, PRRT3, TTC22, TEX14BP,
DAXX, INO80B, RAB19, MAPK13, FAM107B, TPSP2, DNAJA4, PKP3, RAB5B, SPTB, BATF, PIEZO1, CNNM3, OLFM2, MORN5, TSSK5P, ABTB1, MAGEE1, HMGXB3, INPP1, KLF17P2, DMRT3, ZNF467, CTC-559E9.9, ARAF
